# serine import into mitochondrion

Organism: Sus scrofa
Source: Gene Ontology annotations
Aspect: biological process
Evidence codes: IBA biological aspect of ancestor; IEA electronic annotation; ISS sequence or structural similarity

The process in which serine is transported from the cytosol into the mitochondrial matrix.

Genes annotated directly (3):
- SFXN1 (sideroflexin 1): involved in, ISS; IBA; IEA
- SFXN2 (sideroflexin 2): involved in, IBA
- SFXN3 (sideroflexin 3): involved in, IBA; IEA

Identifier: GO:0140300
Parent terms: is a amino acid transmembrane transport; is a serine transport; is a import into the mitochondrion; is a carboxylic acid transmembrane transport
